s100a12
Homo sapiens, Harmonizome dataset GeneRIF Biological Term Annotations

S100 calcium binding protein A12. The protein encoded by this gene is a member of the S100 family of proteins containing 2 EF-hand calcium-binding motifs. S100 proteins are localized in the cytoplasm and/or nucleus of a wide range of cells, and involved in the regulation of a number of cellular processes such as cell cycle progression and differentiation. S100 genes include at least 13 members which are located as a cluster on chromosome 1q21. This protein is proposed to be involved in specific calcium-dependent signal transduction pathways and its regulatory effect on cytoskeletal components may modulate various neutrophil activities. The protein includes an antimicrobial peptide which has antibacterial activity. [provided by RefSeq, Nov 2014] (NCBI Entrez Gene Database, 6283)

Set type: biological term
Association: gene-biological term associations from literature-supported statements describing functions of genes
Measurement: association by literature curation

Genes (6):
- DEFB4A (defensin beta 4A)
- AGER (advanced glycosylation end-product specific receptor)
- S100A12 (S100 calcium binding protein A12)
- S100A8 (S100 calcium binding protein A8)
- CRP (C-reactive protein)
- S100A9 (S100 calcium binding protein A9)
